detection of UV
Rattus norvegicus, Gene Ontology annotations

The series of events in which an ultraviolet radiation (UV light) stimulus is received and converted into a molecular signal. Ultraviolet radiation is electromagnetic radiation with a wavelength in the range of 10 to 380 nanometers.

Identifier: GO:0009589
Synonyms: detection of ultraviolet light stimulus; detection of ultraviolet radiation stimulus; detection of UV light stimulus; detection of UV radiation stimulus
Parent terms: is a response to UV; is a detection of light stimulus
Child terms with annotated genes: phototransduction, UV (1)
Aspect: biological process
Evidence codes: ISO sequence orthology

Genes annotated directly (1):
- Fech (ferrochelatase): acts upstream of or within, ISO

Further genes annotated to more specific terms (1):
- Opn5 (opsin 5)
